Organism: Homo sapiens
Source: miEAA, GO Annotations indirect mature

microRNAs (158):
hsa-miR-655-3p hsa-miR-6829-5p hsa-miR-877-3p hsa-miR-7161-5p hsa-miR-146a-5p hsa-miR-3175 hsa-miR-4736 hsa-miR-3622a-5p hsa-miR-548c-3p hsa-let-7b-5p hsa-miR-5700 hsa-miR-6810-5p hsa-miR-3163 hsa-miR-4524b-3p hsa-miR-4311 hsa-miR-4436b-3p hsa-miR-124-3p hsa-miR-155-5p hsa-miR-6762-3p hsa-miR-34b-5p hsa-miR-7150 hsa-miR-4720-3p hsa-miR-374c-5p hsa-miR-3934-5p hsa-miR-6511a-5p
hsa-miR-4446-3p hsa-miR-1305 hsa-miR-4516 hsa-miR-7843-5p hsa-miR-940 hsa-miR-4687-5p hsa-miR-6513-3p hsa-miR-5701 hsa-miR-142-3p hsa-miR-5572 hsa-miR-6847-5p hsa-miR-4260 hsa-miR-374a-3p hsa-miR-657 hsa-miR-2682-5p hsa-miR-4531 hsa-miR-449c-5p hsa-miR-4768-5p hsa-miR-6879-5p hsa-miR-624-3p hsa-miR-92a-3p hsa-miR-374b-5p hsa-miR-4258 hsa-miR-216b-5p hsa-miR-6081
hsa-miR-484 hsa-miR-3155a hsa-miR-644a hsa-miR-2909 hsa-miR-26a-5p hsa-miR-650 hsa-miR-568 hsa-miR-582-5p hsa-miR-181a-5p hsa-miR-365b-3p hsa-miR-3686 hsa-miR-4761-3p hsa-miR-3665 hsa-miR-3622b-5p hsa-miR-548u hsa-miR-6826-5p hsa-miR-652-3p hsa-miR-3191-5p hsa-miR-6815-5p hsa-miR-6769a-3p hsa-miR-6809-3p hsa-miR-101-3p hsa-miR-122-5p hsa-miR-224-5p hsa-miR-181b-5p
hsa-miR-586 hsa-miR-365a-3p hsa-miR-3194-5p hsa-miR-6833-3p hsa-miR-627-3p hsa-miR-1276 hsa-miR-194-5p hsa-miR-1207-5p hsa-miR-147a hsa-miR-30c-2-3p hsa-miR-1910-3p hsa-miR-186-3p hsa-miR-374a-5p hsa-miR-6857-5p hsa-miR-16-1-3p hsa-miR-223-3p hsa-miR-4465 hsa-miR-1297 hsa-miR-892a hsa-miR-6504-3p hsa-miR-5587-5p hsa-miR-3675-3p hsa-miR-6735-5p hsa-miR-1296-5p hsa-miR-300
hsa-miR-26b-5p hsa-miR-5692b hsa-miR-6880-5p hsa-miR-381-3p hsa-miR-6808-5p hsa-miR-4763-3p hsa-miR-583 hsa-miR-142-5p hsa-miR-181c-5p hsa-miR-136-5p hsa-miR-483-3p hsa-miR-3662 hsa-miR-6825-5p hsa-miR-33a-3p hsa-miR-6763-5p hsa-miR-1178-5p hsa-miR-576-5p hsa-miR-2110 hsa-miR-369-3p hsa-miR-2115-3p hsa-miR-5697 hsa-miR-4632-5p hsa-miR-3911 hsa-miR-450a-2-3p hsa-miR-320a-3p
hsa-miR-375-3p hsa-miR-4434 hsa-miR-4423-3p hsa-miR-570-3p hsa-miR-181d-5p hsa-miR-7106-3p hsa-miR-6893-5p hsa-miR-651-3p hsa-miR-5582-5p hsa-miR-4275 hsa-miR-885-5p hsa-miR-3150a-3p hsa-miR-6124 hsa-miR-4684-5p hsa-miR-551b-5p hsa-miR-30c-5p hsa-miR-425-3p hsa-miR-6865-5p hsa-miR-1343-5p hsa-miR-6728-3p hsa-miR-6802-5p hsa-miR-361-5p hsa-miR-574-3p hsa-miR-3612 hsa-miR-939-5p
hsa-miR-183-3p hsa-miR-5692c hsa-miR-144-3p hsa-miR-542-3p hsa-miR-5703 hsa-miR-498-5p hsa-miR-3155b hsa-miR-101-5p

microRNA set: cortical cytoskeleton organization (GO:0030865)
